Hyperlipoproteinemia type 4
Homo sapiens, Enrichr library Rare Diseases AutoRIF Gene Lists

Set type: genes associated with a disease
Resource: https://amp.pharm.mssm.edu/geneshot/

Genes (212):
AAAS, ABCA1, ABCB1, ABCC6, ABCD2, ABCG1, ACE, ADAMTS1, ADH1C, AGA, AKT1, ALOX15, ALPI, AMT, ANGPT4, ANGPTL3, ANGPTL4, APOA1, APOA5, APOB, APOC1, APOC2, APOC3, APOE, ARC,
BAD, BCR, BID, BMP4, BOLL, BROX, C2, C3, C4B, C7, CA2, CAD, CAPS, CCL2, CCL4, CCL5, CCR2, CCS, CD14, CD28, CD34, CD36, CD4, CD40, CD63,
CEBPA, CETP, CH25H, CIC, CLPTM1, CRP, CTSG, CXCR2, CYP3A4, CYP3A5, CYP7A1, DBP, DGAT1, EFS, EGF, F2, F3, FAS, FBN1, FGF4, FH, G6PD, GAA, GAL, GALT,
GCKR, GCLC, GHR, GIP, GLA, GPI, GPIHBP1, GPT, GPX1, GPX4, GSR, GSS, HBA1, HBP1, HDC, HEXA, HLA-A, HLA-B, HLCS, HMGCR, HP, HRC, IAPP, ICAM1, IL10,
IL12A, IL13RA2, IL18, IL4, IL6, INS, INSIG2, IRS1, KDR, KHK, KIT, LARS1, LAT, LBP, LCAT, LDLR, LDLRAP1, LIPA, LIPC, LIPG, LIPH, LMF1, LOX, LPA, LPL,
LPO, LSR, MAF, MAK, MAL, MARCO, MBP, MCC, MED1, MEST, MGP, MICA, MIP, MMP9, MOK, MSN, MTHFR, MTOR, MYC, NMS, NOS2, NOS3, NOTO, NPC1L1, NVL,
OAT, PALM, PCSK9, PGF, PIP, PLAUR, PLTP, POLI, POMC, PON1, POR, PPARD, PTGS2, PTS, RARA, RBP4, RELA, REN, RHO, RPE, SCARB1, SERPINE1, SHBG, SKIC3, SLC10A2,
SLC2A4, SLCO1B1, SMPD1, SOD1, SP1, SREBF1, SREBF2, SRI, SRL, SRM, SRR, SST, STAM, STAP1, STH, TANK, TAT, TERT, TF, TFPI, TG, TGFB1, THEMIS, TLE5, TLR4,
TNF, TNNT1, TRH, TSLP, TTPA, TXN, TYR, UBC, VEGFA, VLDLR, VWF, ZEB1
